Organism: Homo sapiens
Source: miEAA, NPInter mature

microRNAs (37):
hsa-miR-1184, hsa-miR-1208, hsa-miR-1228-3p, hsa-miR-1229-3p, hsa-miR-1255a, hsa-miR-1255b-5p, hsa-miR-1275, hsa-miR-1287-5p, hsa-miR-148a-3p, hsa-miR-148b-3p, hsa-miR-152-3p, hsa-miR-197-3p, hsa-miR-202-3p, hsa-miR-204-5p, hsa-miR-214-3p, hsa-miR-224-3p, hsa-miR-3065-3p, hsa-miR-3184-5p, hsa-miR-3190-5p, hsa-miR-3194-5p, hsa-miR-330-3p, hsa-miR-340-3p, hsa-miR-342-3p, hsa-miR-345-5p, hsa-miR-4290,
hsa-miR-483-3p, hsa-miR-486-3p, hsa-miR-548k, hsa-miR-622, hsa-miR-637, hsa-miR-660-5p, hsa-miR-675-3p, hsa-miR-744-3p, hsa-miR-761, hsa-miR-764, hsa-miR-877-3p, hsa-miR-93-3p

microRNA set: AACS
